Organism: Homo sapiens
Source: Enrichr library DisGeNET
Set type: genes associated with a disease
Resource: https://www.disgenet.org

Genes (61):
ANG, AQP5, ATN1, ATXN2, B2M, BMP6, C9orf72, CA12, CA6, CAV1, CCN2, CCNF, CCR6, CFAP410, CHCHD10, CHMP2B, CHRM3, DAO, DCTN1, EDARADD, EPHA4, ERBB4, FERMT1, FGF10, FGFR2,
FGFR3, FIG4, FUS, GLE1, HLA-DRB1, HNRNPA1, IRF5, LBR, MATR3, MT-CO2, MUC5B, NDRG2, NEFH, NEK1, OPTN, PFN1, PON1, PON2, PON3, PPARGC1A, PRPH, PTGS2, SCN9A, SOD1, SQSTM1,
TAF15, TARDBP, TBK1, TNFRSF1A, TP63, TREM2, UBQLN2, UNC13A, VAPB, VCP, WNT1

Set: Xerostomia
